Organism: Xenopus laevis
Source: Gene Ontology annotations
Aspect: cellular component
Evidence codes: EXP inferred from experiment; IDA direct assay; IEA electronic annotation; ISS sequence or structural similarity

Genes annotated directly (6):
- aurka.L (aurora kinase A L homeolog): located in, IDA PMID:9454730
- cep63.L (centrosomal protein 63kDa L homeolog): located in, IDA PMID:19182792; ISS
- kif11.L (kinesin family member 11 L homeolog): located in, IDA PMID:19001501; IEA
- kif11.S (kinesin family member 11 S homeolog): located in, IDA PMID:10329703; IDA PMID:19001501; IEA
- kif2a.L (kinesin heavy chain member 2A L homeolog): colocalizes with, ISS | located in, IEA
- tpx2.L (TPX2, microtubule-associated L homeolog): located in, IEA | is active in, EXP PMID:PMC2175143

Genes annotated directly: located in, ISS (5):
sbds.S, spdl1.L, spdl1.S, cul3.S, cul3.L

Genes annotated directly: located in, IEA (64):
abraxas2.S, aspm.L, bccip.L, bccip.S, birc6.L, birc6.S, brcc3.L, cdc14a.L, cdc14a.S, cdc14b.L, cdc14b.S, cep104.L, cep104.S, cep19.L, cep95.L, ckap5.L, ckap5.S, cpeb1.L, cpeb1.S, cspp1.L, ddx11.L, dph2.L, haus8.L, hnrnpu.L, hnrnpu.S,
kansl3.L, katnal1.L, katnal1.S, katnb1.S, mad1l1.L, mapkbp1.S, mapre1.L, mapre1.S, mcrs1.L, mcrs1.S, nek6.L, nek6.S, nek7.S, nudcd2.L, nup62.L, odf2.L, ppp2ca.S, ppp2cal.S, ppp2cb.S, rad21.L, rae1.L, rae1.S, ralbp1.L, ralbp1.S, rassf10.L,
rmdn3.L, sack1d.L, tacc3.S, tbccd1.L, topbp1.L, tpx2.S, tubgcp2.L, tubgcp3.L, tubgcp3.S, tubgcp4.L, tubgcp4.S, tubgcp6.L, unc119.L, wdr73.L

Genes annotated directly: located in, ISS; IEA (5):
- aurka.S (aurora kinase A S homeolog)
- katnb1.L (katanin regulatory subunit B1 L homeolog)
- katna1.S (katanin p60 (ATPase containing) subunit A 1 S homeolog)
- katnal2.L (katanin p60 subunit A-like 2 L homeolog)
- cep44.L (centrosomal protein 44kDa L homeolog)

Further genes annotated to more specific terms (4):
nde1.L, klhl21.L, tubg1.L, nde1.S

GO term: spindle pole
Either of the ends of a spindle, where spindle microtubules are organized; usually contains a microtubule organizing center and accessory molecules, spindle microtubules and astral microtubules.
Identifier: GO:0000922
Parent terms: is a cellular anatomical structure; part of spindle
Child terms with annotated genes: polar microtubule (4); spindle pole centrosome (2); mitotic spindle pole (3)
